Gene list: Gastrulation
Organism: Homo sapiens
Source: Harmonizome dataset Reactome Pathways 2024
Set type: pathway
Association: protein-pathway associations from curated pathways
Measurement: association by literature curation
A complex and coordinated series of cellular movements that occurs at the end of cleavage during embryonic development of most animals. The details of gastrulation vary from species to species, but usually result in the formation of the three primary germ layers, ectoderm, mesoderm and endoderm. (Gene Ontology, GO_0007369)
Link: https://reactome.org/PathwayBrowser/#/R-HSA-9758941

Genes (116):
- FOXH1 (forkhead box H1)
- EOMES (eomesodermin)
- GSC (goosecoid homeobox)
- FOXC2 (forkhead box C2)
- PSMD12 (proteasome 26S subunit, non-ATPase 12)
- FOXA2 (forkhead box A2)
- PSMB4 (proteasome 20S subunit beta 4)
- PSMD13 (proteasome 26S subunit, non-ATPase 13)
- PSMD11 (proteasome 26S subunit, non-ATPase 11)
- POU3F1 (POU class 3 homeobox 1)
- SOX1 (SRY-box transcription factor 1)
- PSMB3 (proteasome 20S subunit beta 3)
- MAML3 (mastermind like transcriptional coactivator 3)
- PSMC5 (proteasome 26S subunit, ATPase 5)
- PSMA4 (proteasome 20S subunit alpha 4)
- FGF8 (fibroblast growth factor 8)
- TFAP2C (transcription factor AP-2 gamma)
- PSMA2 (proteasome 20S subunit alpha 2)
- LHX1 (LIM homeobox 1)
- RBPJ (recombination signal binding protein for immunoglobulin kappa J region)
- PSMD8 (proteasome 26S subunit, non-ATPase 8)
- CDH1 (cadherin 1)
- PSMD14 (proteasome 26S subunit, non-ATPase 14)
- TBPL2 (TATA-box binding protein like 2)
- PSMD1 (proteasome 26S subunit, non-ATPase 1)
- TCF7L1 (transcription factor 7 like 1)
- PSMB2 (proteasome 20S subunit beta 2)
- HES7 (hes family bHLH transcription factor 7)
- PSMB1 (proteasome 20S subunit beta 1)
- SNW1 (SNW domain containing 1)
- LFNG (LFNG O-fucosylpeptide 3-beta-N-acetylglucosaminyltransferase)
- NANOG (Nanog homeobox)
- DLL1 (delta like canonical Notch ligand 1)
- FGFR1 (fibroblast growth factor receptor 1)
- PSMA3 (proteasome 20S subunit alpha 3)
- NOG (noggin)
- CREBBP (CREB binding lysine acetyltransferase)
- PAX6 (paired box 6)
- TCF7 (transcription factor 7)
- CXCR4 (C-X-C motif chemokine receptor 4)
- PSMA6 (proteasome 20S subunit alpha 6)
- LEF1 (lymphoid enhancer binding factor 1)
- YAP1 (Yes1 associated transcriptional regulator)
- GBX2 (gastrulation brain homeobox 2)
- PAX2 (paired box 2)
- PAX3 (paired box 3)
- SNAI1 (snail family transcriptional repressor 1)
- MAMLD1 (mastermind like domain containing 1)
- PSMD7 (proteasome 26S subunit, non-ATPase 7)
- SMAD4 (SMAD family member 4)
- KAT2A (lysine acetyltransferase 2A)
- SHH (sonic hedgehog signaling molecule)
- PSMA5 (proteasome 20S subunit alpha 5)
- PAX7 (paired box 7)
- GATA4 (GATA binding protein 4)
- FGF4 (fibroblast growth factor 4)
- ADRM1 (ADRM1 26S proteasome ubiquitin receptor)
- PSMC1 (proteasome 26S subunit, ATPase 1)
- OSR1 (odd-skipped related transcription factor 1)
- TFAP2B (transcription factor AP-2 beta)
- MAML1 (mastermind like transcriptional coactivator 1)
- TCF7L2 (transcription factor 7 like 2)
- SOX17 (SRY-box transcription factor 17)
- PSMD6 (proteasome 26S subunit, non-ATPase 6)
- PSMA7 (proteasome 20S subunit alpha 7)
- EPHA4 (EPH receptor A4)
- SMAD2 (SMAD family member 2)
- DLL3 (delta like canonical Notch ligand 3)
- NOTO (notochord homeobox)
- EP300 (EP300 lysine acetyltransferase)
- PSMB5 (proteasome 20S subunit beta 5)
- ZEB2 (zinc finger E-box binding homeobox 2)
- FOXF1 (forkhead box F1)
- TEAD4 (TEA domain transcription factor 4)
- TBXT (T-box transcription factor T)
- PSMC2 (proteasome 26S subunit, ATPase 2)
- BMP4 (bone morphogenetic protein 4)
- CTNNB1 (catenin beta 1)
- PAX8 (paired box 8)
- PSMB6 (proteasome 20S subunit beta 6)
- TEAD2 (TEA domain transcription factor 2)
- TFAP2A (transcription factor AP-2 alpha)
- MSX1 (msh homeobox 1)
- SOX2 (SRY-box transcription factor 2)
- IHH (Indian hedgehog signaling molecule)
- CLDN7 (claudin 7)
- ZIC2 (Zic family zinc finger 2)
- MSGN1 (mesogenin 1)
- OTX2 (orthodenticle homeobox 2)
- PSMD2 (proteasome 26S subunit ubiquitin receptor, non-ATPase 2)
- SEM1 (SEM1 26S proteasome subunit)
- FOXC1 (forkhead box C1)
- PSMB7 (proteasome 20S subunit beta 7)
- PSMC4 (proteasome 26S subunit, ATPase 4)
- PSMA1 (proteasome 20S subunit alpha 1)
- PSMC6 (proteasome 26S subunit, ATPase 6)
- RIPPLY2 (ripply transcriptional repressor 2)
- NOTCH1 (notch receptor 1)
- MYB (MYB proto-oncogene, transcription factor)
- KAT2B (lysine acetyltransferase 2B)
- TBX6 (T-box transcription factor 6)
- FGF2 (fibroblast growth factor 2)
- WNT3A (Wnt family member 3A)
- MESP2 (mesoderm posterior bHLH transcription factor 2)
- ZNF521 (zinc finger protein 521)
- PSMD3 (proteasome 26S subunit, non-ATPase 3)
- PSMC3 (proteasome 26S subunit, ATPase 3)
- TRIM33 (tripartite motif containing 33)
- SMAD3 (SMAD family member 3)
- FOXA1 (forkhead box A1)
- OCLN (occludin)
- DLX5 (distal-less homeobox 5)
- GATA6 (GATA binding protein 6)
- ZIC1 (Zic family zinc finger 1)
- MAML2 (mastermind like transcriptional coactivator 2)
- MIXL1 (Mix paired-like homeobox)
